Gene list: PMC3084093__F4
Species: Homo sapiens
Database: Harmonizome dataset PFOCR Pathway Figure Associations 2024
Description: Proteins encoding the CAF and tumor stroma-associated genes from seven different epithelial tumors share common involvement in the MAPK signaling pathway and focal adhesion (Pathway Figure Optical Character Recognition, )
Study: PMC3084093
Link: https://pfocr.wikipathways.org/figures/PMC3084093__F4.html
Set type: pathway
Association: protein-pathway associations extracted from figures in published literature
Measurement: association by literature curation

Genes (14):
- ACTB (actin beta)
- CTNNB1 (catenin beta 1)
- EGFR (epidermal growth factor receptor)
- ERBB2 (erb-b2 receptor tyrosine kinase 2)
- ITGA4 (integrin subunit alpha 4)
- ITGB1 (integrin subunit beta 1)
- PDGFA (platelet derived growth factor subunit A)
- PIK3R1 (phosphoinositide-3-kinase regulatory subunit 1)
- PRKACA (protein kinase cAMP-activated catalytic subunit alpha)
- SHC1 (SHC adaptor protein 1)
- TGFBR1 (transforming growth factor beta receptor 1)
- TGFBR2 (transforming growth factor beta receptor 2)
- TRAF2 (TNF receptor associated factor 2)
- VWF (von Willebrand factor)
